Set: pnpase
Species: Homo sapiens
Database: Harmonizome dataset GeneRIF Biological Term Annotations
Set type: biological term
Association: gene-biological term associations from literature-supported statements describing functions of genes
Measurement: association by literature curation

Genes (9):
PRKDC PNP SUPV3L1 LRPPRC IFNB1 MIR221 EGFR PNPT1 SLIRP
